Compound: PD179482
Species: Homo sapiens
Database: Probes & Drugs

Targets (4):
- OPRD1 (opioid receptor delta 1): cellular pActivity 4.34
- OPRK1 (opioid receptor kappa 1): cellular pActivity 4.88
- OPRL1 (opioid related nociceptin receptor 1): cellular pActivity 6.5
- OPRM1 (opioid receptor mu 1): cellular pActivity 4.94
